Disease: Combined immunodeficiency due to ORAI1 deficiency
Species: Homo sapiens
Database: Orphanet rare diseases and associated genes
Description: Combined immunodeficiency (CID) due to ORAI1 deficiency is a form of CID due to Calcium release activated Ca2+ (CRAC) channel dysfunction characterized by recurrent infections, congenital myopathy, ectodermal dysplasia and anhydrosis.
Identifier: ORPHA:317428
Parent terms: is a Combined immunodeficiency due to CRAC channel dysfunction

Associated genes (1):
- ORAI1 (ORAI calcium release-activated calcium modulator 1): disease-causing germline mutation(s)
